Chromosome 18
Mus musculus, miEAA, miRBase Chromosomes precursor

microRNAs (34):
mmu-mir-1901 mmu-mir-6359 mmu-mir-6981 mmu-mir-5112 mmu-mir-5107 mmu-mir-6979 mmu-mir-145b mmu-mir-6355 mmu-mir-1893 mmu-mir-5127 mmu-mir-6358 mmu-mir-6360 mmu-mir-143 mmu-mir-1949 mmu-mir-122 mmu-mir-122b mmu-mir-7220 mmu-mir-6983 mmu-mir-7219 mmu-mir-694 mmu-mir-1948 mmu-mir-6982 mmu-mir-6980 mmu-mir-6361 mmu-mir-1b
mmu-mir-1258 mmu-mir-6357 mmu-mir-145a mmu-mir-187 mmu-mir-378a mmu-mir-133a-1 mmu-mir-1a-2 mmu-mir-6356 mmu-mir-12191
